# Aldosterone synthesis and secretion

Organism: Mus musculus
Source: miEAA, KEGG mature

microRNAs (196):
mmu-miR-1191a, mmu-miR-883a-5p, mmu-miR-466b-3p, mmu-miR-5121, mmu-miR-302d-3p, mmu-miR-377-3p, mmu-miR-466p-3p, mmu-miR-145a-5p, mmu-miR-15b-5p, mmu-miR-686, mmu-miR-369-3p, mmu-miR-3110-5p, mmu-miR-691, mmu-miR-30d-5p, mmu-miR-105, mmu-miR-466m-3p, mmu-miR-136-5p, mmu-miR-1192, mmu-miR-203-3p, mmu-miR-694, mmu-miR-742-3p, mmu-miR-302a-3p, mmu-miR-1b-5p, mmu-miR-712-5p, mmu-miR-669g,
mmu-miR-30e-5p, mmu-miR-5125, mmu-miR-709, mmu-miR-30c-5p, mmu-let-7e-5p, mmu-miR-302b-3p, mmu-miR-3071-5p, mmu-miR-3089-5p, mmu-miR-294-3p, mmu-miR-132-3p, mmu-miR-3057-5p, mmu-miR-17-5p, mmu-miR-1907, mmu-let-7a-5p, mmu-miR-3087-3p, mmu-miR-295-3p, mmu-miR-497a-5p, mmu-miR-291a-3p, mmu-miR-692, mmu-miR-181c-5p, mmu-miR-5119, mmu-miR-129-5p, mmu-miR-297b-3p, mmu-miR-1195, mmu-miR-362-5p,
mmu-let-7b-5p, mmu-miR-5101, mmu-miR-466g, mmu-miR-451a, mmu-miR-3470b, mmu-miR-344e-3p, mmu-miR-669f-3p, mmu-miR-467f, mmu-miR-3473c, mmu-miR-466l-5p, mmu-miR-3086-3p, mmu-miR-466c-3p, mmu-miR-207, mmu-miR-98-5p, mmu-miR-883b-3p, mmu-miR-5127, mmu-miR-374b-5p, mmu-miR-669m-3p, mmu-miR-3090-3p, mmu-miR-24-3p, mmu-miR-7a-5p, mmu-miR-219a-5p, mmu-miR-10a-3p, mmu-miR-544-3p, mmu-miR-26a-5p,
mmu-miR-216a-5p, mmu-let-7c-5p, mmu-miR-503-5p, mmu-miR-322-5p, mmu-miR-146a-3p, mmu-miR-7b-5p, mmu-miR-7a-1-3p, mmu-miR-1968-5p, mmu-miR-669b-5p, mmu-miR-335-3p, mmu-miR-297c-5p, mmu-miR-3967, mmu-miR-410-3p, mmu-miR-882, mmu-miR-466o-3p, mmu-let-7d-5p, mmu-miR-324-3p, mmu-miR-124-3p, mmu-miR-495-3p, mmu-miR-3470a, mmu-miR-344d-3p, mmu-miR-1199-5p, mmu-miR-466e-3p, mmu-miR-362-3p, mmu-miR-148a-3p,
mmu-miR-290a-5p, mmu-miR-425-5p, mmu-let-7g-5p, mmu-let-7i-5p, mmu-miR-758-3p, mmu-miR-30a-5p, mmu-miR-292a-5p, mmu-miR-466f-3p, mmu-miR-875-3p, mmu-miR-181a-5p, mmu-miR-1897-5p, mmu-miR-301b-3p, mmu-miR-683, mmu-miR-1961, mmu-miR-134-5p, mmu-miR-541-5p, mmu-miR-1264-3p, mmu-miR-122-5p, mmu-miR-687, mmu-miR-3065-5p, mmu-miR-142a-3p, mmu-miR-466i-5p, mmu-miR-146b-5p, mmu-miR-883a-3p, mmu-miR-1981-5p,
mmu-miR-19b-3p, mmu-miR-876-5p, mmu-miR-467g, mmu-miR-1927, mmu-miR-146a-5p, mmu-miR-27a-5p, mmu-miR-3064-5p, mmu-miR-143-3p, mmu-miR-129-1-3p, mmu-miR-3100-3p, mmu-miR-1964-5p, mmu-miR-466q, mmu-miR-717, mmu-miR-148b-3p, mmu-miR-466d-5p, mmu-miR-190a-5p, mmu-miR-346-5p, mmu-miR-223-3p, mmu-miR-195a-5p, mmu-miR-466h-3p, mmu-miR-342-3p, mmu-miR-669n, mmu-miR-181d-5p, mmu-miR-133a-3p, mmu-miR-182-5p,
mmu-miR-15a-5p, mmu-miR-185-5p, mmu-miR-466a-3p, mmu-miR-129-2-3p, mmu-miR-9-5p, mmu-miR-1a-3p, mmu-miR-669c-3p, mmu-miR-16-5p, mmu-miR-1941-5p, mmu-miR-3078-5p, mmu-miR-30b-5p, mmu-miR-3098-3p, mmu-miR-684, mmu-miR-384-3p, mmu-miR-297a-5p, mmu-miR-34c-5p, mmu-miR-34b-5p, mmu-miR-187-3p, mmu-miR-149-5p, mmu-miR-3097-3p, mmu-miR-3964, mmu-let-7f-5p, mmu-miR-1190, mmu-miR-1904, mmu-miR-1971,
mmu-miR-152-3p, mmu-miR-1912-3p, mmu-miR-3085-3p, mmu-miR-384-5p, mmu-miR-7a-2-3p, mmu-miR-466n-3p, mmu-miR-181b-5p, mmu-miR-153-3p, mmu-miR-466k, mmu-miR-741-3p, mmu-miR-1941-3p, mmu-miR-345-3p, mmu-miR-329-3p, mmu-miR-3074-5p, mmu-miR-297b-5p, mmu-miR-3473a, mmu-miR-1943-5p, mmu-miR-340-5p, mmu-miR-150-5p, mmu-miR-380-3p, mmu-miR-466d-3p
